# nuclear lumen

Organism: Gallus gallus
Source: Gene Ontology annotations
Aspect: cellular component
Further genes annotated only to more specific terms: 2341
Evidence codes: IEA electronic annotation

The volume enclosed by the nuclear inner membrane.

Genes annotated directly (1):
- INSR (insulin receptor): colocalizes with, IEA

Genes annotated directly: located in, IEA (29):
WAPL, A0A8V0YHG7, NCAPD3, POLE2, ZNF410, GINS2, TRIM24, NEK2, TNPO1, MLH1, MCM2, SMC2, LMNA, REV1, POLD3, SMC3, LOC101748192, PUS1, SYNE2, SATB1, REV3L, PPIG, SATB2, CUL2, ZNF767,
NKTR, SF3B1, A0A8V0X885, LIG3

Identifier: GO:0031981
Parent terms: is a intracellular organelle lumen; part of nucleus
Child terms with annotated genes: nuclear exosome (RNase complex) (10); nuclear chromosome (149); nucleoplasm (2069); nucleolus (554); nuclear matrix (58); nuclear proteasome complex (1); nuclear periphery (19); perinucleolar compartment (2)
